# tRNA binding (GO:0000049)

Organism: Homo sapiens
Source: miEAA, GO Annotations indirect mature

microRNAs (719):
hsa-let-7b-5p hsa-let-7e-5p hsa-let-7f-5p hsa-let-7g-5p hsa-miR-1-3p hsa-miR-100-3p hsa-miR-100-5p hsa-miR-101-3p hsa-miR-101-5p hsa-miR-103a-3p hsa-miR-105-5p hsa-miR-106a-3p hsa-miR-106a-5p hsa-miR-106b-3p hsa-miR-106b-5p hsa-miR-107 hsa-miR-1179 hsa-miR-1182 hsa-miR-1199-5p hsa-miR-1200 hsa-miR-1207-3p hsa-miR-1207-5p hsa-miR-122-3p hsa-miR-1224-3p hsa-miR-1224-5p
hsa-miR-1226-3p hsa-miR-1233-5p hsa-miR-1237-5p hsa-miR-124-3p hsa-miR-1245a hsa-miR-1245b-3p hsa-miR-1245b-5p hsa-miR-1250-3p hsa-miR-1252-3p hsa-miR-1252-5p hsa-miR-1255a hsa-miR-1255b-5p hsa-miR-125a-3p hsa-miR-125a-5p hsa-miR-125b-5p hsa-miR-1260b hsa-miR-1263 hsa-miR-1264 hsa-miR-1266-5p hsa-miR-1273h-3p hsa-miR-1273h-5p hsa-miR-1277-5p hsa-miR-128-3p hsa-miR-1281 hsa-miR-129-5p
hsa-miR-1292-3p hsa-miR-1294 hsa-miR-1297 hsa-miR-1304-3p hsa-miR-1304-5p hsa-miR-1307-3p hsa-miR-130b-3p hsa-miR-132-3p hsa-miR-134-3p hsa-miR-1343-5p hsa-miR-137-3p hsa-miR-138-2-3p hsa-miR-138-5p hsa-miR-140-3p hsa-miR-141-3p hsa-miR-142-3p hsa-miR-142-5p hsa-miR-143-3p hsa-miR-144-3p hsa-miR-146a-3p hsa-miR-146a-5p hsa-miR-1470 hsa-miR-148a-3p hsa-miR-148b-3p hsa-miR-148b-5p
hsa-miR-149-3p hsa-miR-149-5p hsa-miR-150-3p hsa-miR-150-5p hsa-miR-151a-3p hsa-miR-152-3p hsa-miR-153-5p hsa-miR-155-5p hsa-miR-15a-5p hsa-miR-15b-5p hsa-miR-16-1-3p hsa-miR-16-5p hsa-miR-17-5p hsa-miR-181a-5p hsa-miR-1825 hsa-miR-1827 hsa-miR-185-5p hsa-miR-186-3p hsa-miR-186-5p hsa-miR-187-5p hsa-miR-188-3p hsa-miR-18a-3p hsa-miR-18a-5p hsa-miR-1909-3p hsa-miR-190a-3p
hsa-miR-1910-3p hsa-miR-1914-3p hsa-miR-192-3p hsa-miR-192-5p hsa-miR-193b-3p hsa-miR-193b-5p hsa-miR-195-5p hsa-miR-196a-5p hsa-miR-196b-5p hsa-miR-197-3p hsa-miR-1972 hsa-miR-1976 hsa-miR-198 hsa-miR-19a-5p hsa-miR-19b-1-5p hsa-miR-19b-2-5p hsa-miR-200a-3p hsa-miR-203a-3p hsa-miR-203b-3p hsa-miR-204-5p hsa-miR-205-5p hsa-miR-206 hsa-miR-208a-3p hsa-miR-208b-3p hsa-miR-20a-5p
hsa-miR-20b-3p hsa-miR-20b-5p hsa-miR-21-5p hsa-miR-211-5p hsa-miR-2114-5p hsa-miR-2116-3p hsa-miR-212-3p hsa-miR-212-5p hsa-miR-215-5p hsa-miR-216a-3p hsa-miR-216a-5p hsa-miR-216b-3p hsa-miR-218-5p hsa-miR-219b-5p hsa-miR-22-3p hsa-miR-221-3p hsa-miR-222-3p hsa-miR-223-5p hsa-miR-2276-5p hsa-miR-2355-5p hsa-miR-23b-3p hsa-miR-24-3p hsa-miR-2467-3p hsa-miR-25-3p hsa-miR-25-5p
hsa-miR-26a-5p hsa-miR-26b-5p hsa-miR-27a-3p hsa-miR-27b-3p hsa-miR-27b-5p hsa-miR-2861 hsa-miR-296-3p hsa-miR-299-3p hsa-miR-29a-3p hsa-miR-302a-3p hsa-miR-302b-3p hsa-miR-302b-5p hsa-miR-302c-3p hsa-miR-302c-5p hsa-miR-302d-3p hsa-miR-302d-5p hsa-miR-302e hsa-miR-3064-5p hsa-miR-30a-5p hsa-miR-30b-3p hsa-miR-30c-5p hsa-miR-30d-5p hsa-miR-30e-5p hsa-miR-3116 hsa-miR-3120-3p
hsa-miR-3121-5p hsa-miR-3123 hsa-miR-3133 hsa-miR-3136-3p hsa-miR-3137 hsa-miR-3142 hsa-miR-3144-3p hsa-miR-3144-5p hsa-miR-3150a-3p hsa-miR-3150b-3p hsa-miR-3151-3p hsa-miR-3151-5p hsa-miR-3154 hsa-miR-3156-3p hsa-miR-3160-3p hsa-miR-3161 hsa-miR-3163 hsa-miR-3166 hsa-miR-3168 hsa-miR-3173-3p hsa-miR-3175 hsa-miR-3178 hsa-miR-3179 hsa-miR-3185 hsa-miR-3187-3p
hsa-miR-3192-5p hsa-miR-3199 hsa-miR-320a-3p hsa-miR-320b hsa-miR-320c hsa-miR-320d hsa-miR-320e hsa-miR-323a-5p hsa-miR-323b-3p hsa-miR-323b-5p hsa-miR-324-3p hsa-miR-324-5p hsa-miR-328-5p hsa-miR-331-3p hsa-miR-335-3p hsa-miR-335-5p hsa-miR-339-5p hsa-miR-340-3p hsa-miR-340-5p hsa-miR-342-3p hsa-miR-346 hsa-miR-34a-5p hsa-miR-34b-3p hsa-miR-3605-5p hsa-miR-361-3p
hsa-miR-361-5p hsa-miR-3611 hsa-miR-3612 hsa-miR-3613-3p hsa-miR-3614-5p hsa-miR-3617-5p hsa-miR-3620-3p hsa-miR-3646 hsa-miR-3658 hsa-miR-365a-3p hsa-miR-365a-5p hsa-miR-365b-3p hsa-miR-365b-5p hsa-miR-3663-5p hsa-miR-3664-5p hsa-miR-3665 hsa-miR-3671 hsa-miR-3672 hsa-miR-3677-5p hsa-miR-3678-3p hsa-miR-3679-3p hsa-miR-3680-5p hsa-miR-3681-3p hsa-miR-3682-3p hsa-miR-3688-5p
hsa-miR-3689a-3p hsa-miR-3689a-5p hsa-miR-3689b-3p hsa-miR-3689b-5p hsa-miR-3689c hsa-miR-3689e hsa-miR-3689f hsa-miR-3692-5p hsa-miR-370-3p hsa-miR-371b-5p hsa-miR-372-3p hsa-miR-372-5p hsa-miR-373-3p hsa-miR-373-5p hsa-miR-374a-5p hsa-miR-375-3p hsa-miR-377-5p hsa-miR-378a-5p hsa-miR-383-3p hsa-miR-3915 hsa-miR-3925-5p hsa-miR-3929 hsa-miR-3934-5p hsa-miR-410-3p hsa-miR-410-5p
hsa-miR-421 hsa-miR-422a hsa-miR-423-3p hsa-miR-424-5p hsa-miR-425-5p hsa-miR-4255 hsa-miR-4257 hsa-miR-4261 hsa-miR-4265 hsa-miR-4266 hsa-miR-4267 hsa-miR-4271 hsa-miR-4276 hsa-miR-4279 hsa-miR-4282 hsa-miR-4284 hsa-miR-4287 hsa-miR-4296 hsa-miR-4301 hsa-miR-4307 hsa-miR-4310 hsa-miR-4311 hsa-miR-4312 hsa-miR-4316 hsa-miR-4318
hsa-miR-4322 hsa-miR-4323 hsa-miR-4324 hsa-miR-4328 hsa-miR-4329 hsa-miR-4421 hsa-miR-4422 hsa-miR-4428 hsa-miR-4429 hsa-miR-4433b-3p hsa-miR-4434 hsa-miR-4435 hsa-miR-4436b-5p hsa-miR-4438 hsa-miR-4441 hsa-miR-4446-5p hsa-miR-4447 hsa-miR-4457 hsa-miR-4465 hsa-miR-4469 hsa-miR-4470 hsa-miR-4472 hsa-miR-4474-3p hsa-miR-4477a hsa-miR-4478
hsa-miR-4482-3p hsa-miR-4487 hsa-miR-4488 hsa-miR-4495 hsa-miR-4496 hsa-miR-449b-3p hsa-miR-4506 hsa-miR-4516 hsa-miR-4524a-3p hsa-miR-4524a-5p hsa-miR-4524b-5p hsa-miR-4525 hsa-miR-4533 hsa-miR-4537 hsa-miR-4539 hsa-miR-455-3p hsa-miR-455-5p hsa-miR-4635 hsa-miR-4638-5p hsa-miR-4640-5p hsa-miR-4643 hsa-miR-4646-3p hsa-miR-4648 hsa-miR-4649-3p hsa-miR-4649-5p
hsa-miR-4650-5p hsa-miR-4654 hsa-miR-4655-3p hsa-miR-4659a-5p hsa-miR-4659b-5p hsa-miR-466 hsa-miR-4666b hsa-miR-4667-3p hsa-miR-4667-5p hsa-miR-4668-3p hsa-miR-4680-5p hsa-miR-4684-3p hsa-miR-4685-3p hsa-miR-4687-3p hsa-miR-4689 hsa-miR-4695-5p hsa-miR-4697-5p hsa-miR-4700-5p hsa-miR-4701-5p hsa-miR-4712-3p hsa-miR-4713-5p hsa-miR-4714-5p hsa-miR-4716-3p hsa-miR-4716-5p hsa-miR-4717-5p
hsa-miR-4718 hsa-miR-4722-3p hsa-miR-4722-5p hsa-miR-4724-3p hsa-miR-4725-3p hsa-miR-4726-5p hsa-miR-4728-5p hsa-miR-4731-3p hsa-miR-4731-5p hsa-miR-4733-3p hsa-miR-4733-5p hsa-miR-4735-5p hsa-miR-4736 hsa-miR-4743-5p hsa-miR-4747-3p hsa-miR-4747-5p hsa-miR-4753-5p hsa-miR-4755-3p hsa-miR-4757-5p hsa-miR-4758-3p hsa-miR-4761-5p hsa-miR-4763-3p hsa-miR-4764-5p hsa-miR-4768-3p hsa-miR-4768-5p
hsa-miR-4769-5p hsa-miR-4770 hsa-miR-4772-3p hsa-miR-4775 hsa-miR-4776-3p hsa-miR-4777-3p hsa-miR-4779 hsa-miR-4781-3p hsa-miR-4784 hsa-miR-4789-3p hsa-miR-4790-3p hsa-miR-4794 hsa-miR-4797-5p hsa-miR-4801 hsa-miR-483-5p hsa-miR-484 hsa-miR-485-5p hsa-miR-486-3p hsa-miR-490-3p hsa-miR-491-5p hsa-miR-494-5p hsa-miR-496 hsa-miR-497-5p hsa-miR-498-5p hsa-miR-4999-3p
hsa-miR-499a-5p hsa-miR-5000-5p hsa-miR-5001-3p hsa-miR-5002-5p hsa-miR-5007-3p hsa-miR-5007-5p hsa-miR-5008-5p hsa-miR-501-5p hsa-miR-5010-5p hsa-miR-5011-3p hsa-miR-5011-5p hsa-miR-503-5p hsa-miR-504-5p hsa-miR-505-3p hsa-miR-506-5p hsa-miR-5089-5p hsa-miR-510-5p hsa-miR-511-3p hsa-miR-512-3p hsa-miR-512-5p hsa-miR-513b-3p hsa-miR-513c-5p hsa-miR-514a-5p hsa-miR-514b-5p hsa-miR-5186
hsa-miR-5187-5p hsa-miR-5190 hsa-miR-5193 hsa-miR-5196-5p hsa-miR-519d-3p hsa-miR-520a-3p hsa-miR-520b-3p hsa-miR-520c-3p hsa-miR-520d-3p hsa-miR-520d-5p hsa-miR-520e-3p hsa-miR-520g-3p hsa-miR-520h hsa-miR-524-5p hsa-miR-526b-3p hsa-miR-526b-5p hsa-miR-532-3p hsa-miR-532-5p hsa-miR-542-3p hsa-miR-544b hsa-miR-545-3p hsa-miR-548ac hsa-miR-548ae-3p hsa-miR-548ah-3p hsa-miR-548aj-3p
hsa-miR-548am-3p hsa-miR-548aq-3p hsa-miR-548bb-3p hsa-miR-548c-3p hsa-miR-548d-3p hsa-miR-548h-3p hsa-miR-548j-3p hsa-miR-548l hsa-miR-548n hsa-miR-548s hsa-miR-548u hsa-miR-548v hsa-miR-548x-3p hsa-miR-548z hsa-miR-552-3p hsa-miR-556-3p hsa-miR-556-5p hsa-miR-558 hsa-miR-5580-5p hsa-miR-5584-3p hsa-miR-5587-5p hsa-miR-5588-3p hsa-miR-5589-5p hsa-miR-5590-3p hsa-miR-5590-5p
hsa-miR-561-3p hsa-miR-568 hsa-miR-5683 hsa-miR-5690 hsa-miR-5691 hsa-miR-5696 hsa-miR-5699-3p hsa-miR-5703 hsa-miR-576-3p hsa-miR-577 hsa-miR-579-3p hsa-miR-582-5p hsa-miR-588 hsa-miR-589-3p hsa-miR-590-3p hsa-miR-593-3p hsa-miR-600 hsa-miR-603 hsa-miR-607 hsa-miR-6073 hsa-miR-6077 hsa-miR-6079 hsa-miR-6083 hsa-miR-6086 hsa-miR-6088
hsa-miR-6089 hsa-miR-613 hsa-miR-6131 hsa-miR-6134 hsa-miR-615-3p hsa-miR-616-5p hsa-miR-619-5p hsa-miR-621 hsa-miR-627-3p hsa-miR-629-3p hsa-miR-633 hsa-miR-636 hsa-miR-640 hsa-miR-641 hsa-miR-642a-5p hsa-miR-646 hsa-miR-6499-3p hsa-miR-6499-5p hsa-miR-650 hsa-miR-6500-3p hsa-miR-6504-3p hsa-miR-6504-5p hsa-miR-6506-5p hsa-miR-6508-3p hsa-miR-6508-5p
hsa-miR-6511a-5p hsa-miR-6513-3p hsa-miR-6516-5p hsa-miR-652-3p hsa-miR-655-5p hsa-miR-657 hsa-miR-660-3p hsa-miR-661 hsa-miR-664a-5p hsa-miR-664b-3p hsa-miR-665 hsa-miR-6715b-3p hsa-miR-6716-5p hsa-miR-6721-5p hsa-miR-6722-3p hsa-miR-6727-3p hsa-miR-6729-5p hsa-miR-6732-3p hsa-miR-6732-5p hsa-miR-6735-3p hsa-miR-6740-3p hsa-miR-6741-3p hsa-miR-6741-5p hsa-miR-6742-5p hsa-miR-6744-3p
hsa-miR-6747-3p hsa-miR-6748-3p hsa-miR-6749-3p hsa-miR-6751-3p hsa-miR-6758-5p hsa-miR-6759-3p hsa-miR-6760-3p hsa-miR-6763-5p hsa-miR-6768-3p hsa-miR-6770-5p hsa-miR-6776-3p hsa-miR-6778-3p hsa-miR-6778-5p hsa-miR-6779-5p hsa-miR-6780a-5p hsa-miR-6780b-5p hsa-miR-6782-3p hsa-miR-6783-5p hsa-miR-6785-5p hsa-miR-6790-3p hsa-miR-6791-3p hsa-miR-6793-3p hsa-miR-6794-3p hsa-miR-6794-5p hsa-miR-6795-5p
hsa-miR-6796-5p hsa-miR-6798-5p hsa-miR-6799-5p hsa-miR-6801-5p hsa-miR-6803-3p hsa-miR-6805-3p hsa-miR-6807-5p hsa-miR-6808-5p hsa-miR-6809-5p hsa-miR-6811-3p hsa-miR-6813-3p hsa-miR-6815-5p hsa-miR-6817-3p hsa-miR-6818-3p hsa-miR-6818-5p hsa-miR-6821-3p hsa-miR-6822-3p hsa-miR-6825-5p hsa-miR-6829-3p hsa-miR-6832-3p hsa-miR-6832-5p hsa-miR-6833-3p hsa-miR-6835-3p hsa-miR-6836-3p hsa-miR-6838-5p
hsa-miR-6840-3p hsa-miR-6843-3p hsa-miR-6845-3p hsa-miR-6846-5p hsa-miR-6847-5p hsa-miR-6848-3p hsa-miR-6848-5p hsa-miR-6849-3p hsa-miR-6853-5p hsa-miR-6856-5p hsa-miR-6858-3p hsa-miR-6858-5p hsa-miR-6864-3p hsa-miR-6865-5p hsa-miR-6867-3p hsa-miR-6867-5p hsa-miR-6869-5p hsa-miR-6870-3p hsa-miR-6872-3p hsa-miR-6873-3p hsa-miR-6873-5p hsa-miR-6874-3p hsa-miR-6878-3p hsa-miR-6883-5p hsa-miR-6884-5p
hsa-miR-6885-3p hsa-miR-6885-5p hsa-miR-6887-3p hsa-miR-6887-5p hsa-miR-6888-5p hsa-miR-6890-3p hsa-miR-6891-5p hsa-miR-6892-3p hsa-miR-6893-3p hsa-miR-6893-5p hsa-miR-6895-3p hsa-miR-7-5p hsa-miR-7106-5p hsa-miR-7108-5p hsa-miR-7109-5p hsa-miR-7110-3p hsa-miR-7112-3p hsa-miR-7113-3p hsa-miR-7150 hsa-miR-7151-3p hsa-miR-7152-5p hsa-miR-7155-3p hsa-miR-7157-5p hsa-miR-7158-3p hsa-miR-7159-3p
hsa-miR-7160-5p hsa-miR-7161-5p hsa-miR-744-5p hsa-miR-758-3p hsa-miR-759 hsa-miR-760 hsa-miR-764 hsa-miR-765 hsa-miR-766-3p hsa-miR-7849-3p hsa-miR-7851-3p hsa-miR-7853-5p hsa-miR-7856-5p hsa-miR-7974 hsa-miR-7977 hsa-miR-8052 hsa-miR-8055 hsa-miR-8057 hsa-miR-8062 hsa-miR-8067 hsa-miR-8079 hsa-miR-8083 hsa-miR-8089 hsa-miR-8485 hsa-miR-873-3p
hsa-miR-873-5p hsa-miR-874-5p hsa-miR-875-5p hsa-miR-877-3p hsa-miR-877-5p hsa-miR-888-5p hsa-miR-891a-3p hsa-miR-9-3p hsa-miR-922 hsa-miR-92a-3p hsa-miR-93-3p hsa-miR-93-5p hsa-miR-936 hsa-miR-939-5p hsa-miR-940 hsa-miR-944 hsa-miR-9500 hsa-miR-96-5p hsa-miR-98-5p
